# SGC-CBP30

Organism: Homo sapiens
Source: Probes & Drugs

Targets (4):
- BRD4 (bromodomain containing 4): biochemical pActivity 5.28
- CREBBP (CREB binding lysine acetyltransferase): inhibitor, antagonist; biochemical pActivity 7.16; cellular pActivity 5.55
- EP300 (EP300 lysine acetyltransferase): inhibitor, antagonist; biochemical pActivity 7.42
- TP53 (tumor protein p53): cellular pActivity 5.82
